Gene set: Increased Cornea Thickness MP:0011962
Species: Mus musculus
Database: Enrichr library MGI Mammalian Phenotype Level 4 2024
Set type: genes associated with a phenotype
Resource: http://www.informatics.jax.org/

Genes (46):
Adamts10, Adgrf4, Alg14, App, Ascc1, Bace2, Bnc2, Bscl2, Cdc14b, Col4a2, Foxc1, Gas1, Gje1, Hyal4, Ift54, Iqcb1, Kifc3, Klf12, Lep, Mab21l1, Maf, Mapkap1, Mcph1, Msx2, Myo1a,
Myrf, Otub1, Otx1, Pde4dip, Pitx3, Pnldc1, Poldip3, Ppfia4, Ppp2cb, Sec14l5, Sh3pxd2b, Sirt6, Slc30a6, Slc30a7, Slc4a11, Spn, Tiam1, Tmem50b, Trappc2, Ube3b, Zeb1
